Organism: Homo sapiens
Source: Enrichr library Rummagene signatures
Set type: gene sets mined from supplementary tables of open-access papers
Resource: https://rummagene.com/

Labelled up (18):
AGL, MFHAS1, NAGA, FLOT2, HIP1R, IRAK1, SZT2, GFRA1, WDR1, KCNS3, CLCN6, WIPF2, TRIB2, DENND4C, STOX1, TRAK1, CEP250, MAGED2

Gene list: PMC9538974-JCB 202111137 TableS3.xlsx-AD16 EX527 Up Genes GO BP-Unnamed 128
Study: PMC9538974
